USP54
Homo sapiens, Enrichr library BioPlex 2017

Set type: proteins that physically interact with the named protein or belong to its complex
Resource: http://bioplex.hms.harvard.edu/

Genes (19):
THSD4 CRYL1 SKAP1 BBS7 LGALS3BP GATD1 PIGT CELA1 IL17RA CARD8 ASB3 VPS39 PRSS50 CLEC11A P4HA2 CDC16 OLFM2 SIRT6 IQCN
